Organism: Bos taurus
Source: Gene Ontology annotations
Aspect: cellular component
Further genes annotated only to more specific terms: 685
Evidence codes: EXP inferred from experiment; IBA biological aspect of ancestor; IDA direct assay; IEA electronic annotation; ISS sequence or structural similarity

Genes annotated directly (12):
- ATR (ATR serine/threonine kinase): is active in, IBA | located in, IEA
- AURKB (aurora kinase B): located in, IDA (part of oocyte; part of blastocyst) PMID:17687118; IEA; ISS
- CIP2A (cellular inhibitor of PP2A): is active in, IEA
- DMC1 (DNA meiotic recombinase 1): is active in, IEA | located in, IEA
- ELOF1 (elongation factor 1): is active in, IEA; ISS PMID:34108662 | located in, ISS; IEA
- H1-8 (H1.8 linker histone): located in, IDA PMID:22898029; IEA
- HMGB1 (high mobility group box 1): located in, EXP PMID:7409193; IEA
- INTS15 (integrator complex subunit 15): is active in, IEA
- KAT8 (lysine acetyltransferase 8): is active in, IEA | located in, IEA
- RECQL5 (RecQ like helicase 5): is active in, IBA | located in, IEA
- RRP1B (ribosomal RNA processing 1B): is active in, IBA | located in, IEA
- UCHL3 (ubiquitin C-terminal hydrolase L3): is active in, ISS

Genes annotated directly: located in, IEA (278):
A0A3Q1LMR9, A0A3Q1LNX0, A0A3Q1M1Z1, A0A3Q1M588, A0A3Q1MJQ1, A0AAA9RXV7, A0AAA9RY85, A0AAA9S9E6, A0AAA9SR86, A0AAA9SSU7, A0AAA9SZG7, A0AAA9TDR2, A0AAA9TJG5, A0AAA9TKM2, A0AAA9TPY5, A0ABI0NJH9, A0ABI0NRB4, A0ABI0NU26, A0ABI0NUH6, A0ABI0NWC0, A0ABI0P0R8, A0ABI0P367, ACTR8, ADNP, ASB7,
ASH1L, BOD1, BOD1L1, BOP1, BRCA2, BRIX1, BYSL, C10H14orf39, CARM1, CDCA2, CDCA5, CENPB, CENPE, CHEK1, CLOCK, CNTD1, CRAMP1, CTPS1, DDX21, DMAP1, DNMT3A, DTL, E1B7N2, E1BMK2, EBNA1BP2,
EHMT1, EHMT2, EID3, EME2, ERCC4, ERCC6L, ESCO1, F1MF42, F1MJU1, F1MXH9, F1N1P2, FBH1, FBXO11, G3MWH4, G3N080, G3N081, G3N0F3, G3N1X6, G3N2A3, G3X834, G5E6E8, GNL3, GON4L, H1-1, H1-3,
H2AC1, H2AC10, H2AC12, H2AC20, H2AC21, H2AC25, H2AC6, H2AJ, H2AZ1, H2AZ2, H2BC1, H2BC11, H2BC12, H2BC15, H2BC26, H2BC3, H2BK1, H3-3A, H3-3D, H3-4, H4C12, H4C14, H4C2, HASPIN, HDAC3,
HELB, HELLS, HELQ, HIST1H4D, HIST2H3D, HMG20B, HMGB2, HMGB3, HSF2BP, HSF5, HTATSF1, INCENP, INO80, KAT5, KDM1A, KDM1B, KDM2B, KMT2E, KMT5B, KMT5C, LOC100297725, LOC100301024, LOC100847716, LOC107131385, LOC107131556,
LOC107132619, LOC112442552, LOC112445002, LOC115945178, LOC132344729, LOC132344755, LOC132345710, LOC132346643, LOC523458, LOC524236, LOC525863, LOC526226, LOC533921, LOC613345, LOC614881, LOC616431, LOC619094, LOC781224, MACROH2A1, MBD2, MBD3, MBD5, MCM2, MCM3AP, MCM4,
MCMDC2, MDC1, MEI4, MEIOB, MIS18A, MLH1, MPHOSPH8, MSH4, MSH6, MSL2, MYCL, MYCN, NABP1, NABP2, NCAPD2, NCAPG, NCAPH, NEIL1, NFAT5, NIFK, NOC2L, NOL6, NR3C1, NSD1, NSD2,
NSD3, NSMCE4A, NUCLEOLIN, NUSAP1, P0C0S9, P62803, P62808, P68432, P84227, PARP2, PBRM1, PES1, PHF14, POGZ, POLE2, POLQ, POLR1A, POLR1B, PPP1R10, PRDM9, PRM1, PRM3, PUM3, RAD17, RAD18,
RAD21L1, RAD54L2, RBBP6, RCC1, RCCD1, REC114, RFC3, RNF138, RNF2, RNF8, SELENOO, SETD1A, SETD1B, SETD2, SETD5, SETD7, SETDB1, SETDB2, SHOC1, SIN3A, SIRT2, SLF1, SMC1A, SMC1B, SMC2,
SMC4, SMCHD1, SPO11, SPOCD1, SRBD1, SRPK1, SRPK2, SRSF1, SSRP1, STAG1, STAG2, STAG3, SUPT16H, SUV39H2, SYCE3, SYCP2, SYCP2L, TASOR, TASOR2, TEP1, TET1, TET2, TET3, TEX11, TOP1,
TOP3A, TOPBP1, TRIM37, UBAP2, UBAP2L, UBQLN4, UBR2, UHRF2, USP7, UTP4, WAPL, WDR4, XPC, XRCC1, XRCC4, XRCC5, XRCC6, ZBTB38, ZBTB4, ZBTB46, ZC3H4, ZEB2, ZMYND11, ZMYND8, ZNF512B,
ZNF618, ZNF76, ZNF768

Genes annotated directly: is active in, IBA (4):
A0A3Q1LIK2, TOP2A, ATM, TRIP13

Genes annotated directly: located in, IEA; ISS (19):
ADPRS, BRCA1, CCDC86, DDX27, GTF2B, HDAC8, JADE1, LOXL2, MCM3, MCM5, MCM6, MCM8, MSH2, PARP1, PRM2, SMC3, TGM2, TONSL, TOX4

Genes annotated directly: located in, ISS; IEA (86):
APLF, ARGLU1, AUNIP, BANF1, BAP1, BIRC5, BRD2, CCDC137, CDCA7, CFDP1, CGAS, CHD1L, DDB2, DNMT1, DYNLL1, ERCC8, FAAP20, FBXO28, FBXW7, GINS1, GINS3, GINS4, GLYR1, GRWD1, H1-0,
H1-2, H3-5, HMGB4, HORMAD1, HORMAD2, HPF1, INTS7, KDM8, KMT5A, LLPH, MCM7, MCM9, MMS22L, MYC, NAP1L1, NAP1L4, NEIL3, NELFE, NSFL1C, NUCKS1, OARD1, ORC3, PAK1, PAXIP1, POLR2A,
PPP2CA, PPP2R1A, PRIMPOL, PRR14, PRR19, PWP1, QRICH1, RAD21, RAD51, RBBP8, RNF169, RTF2, SAMHD1, SEPHS1, SETMAR, SHLD1, SIRT7, SMARCAD1, SPATA22, SPRTN, STK38, SUV39H1, SYCE1, SYCP3, TADA2A,
TERF2IP, TNP1, TNP2, UFL1, UHRF1, USP37, WRAP53, ZNF143, ZNF410, ZNF512, ZRANB3

Genes annotated directly: is active in, IBA | located in, ISS; IEA (4):
C3H1orf146, HP1BP3, RHNO1, UVSSA

GO term: chromosome
A structure composed of a very long molecule of DNA and associated proteins (e.g. histones) that carries hereditary information.
Identifier: GO:0005694
Parent terms: is a intracellular membraneless organelle
Child terms with annotated genes: nuclear chromosome (165); mitochondrial chromosome (1); chromatin (602); condensed chromosome (187); condensin complex (8); sex chromosome (17); origin recognition complex (8); replication fork (59); polytene chromosome (1); cohesin complex (11); autosome (1); Rad17 RFC-like complex (2); Ctf18 RFC-like complex (6); Elg1 RFC-like complex (3); RecQ family helicase-topoisomerase III complex (3); site of DNA damage (98); chromosomal region (257)
